cystadenoma
Homo sapiens, Harmonizome dataset DISEASES Text-mining Gene-Disease Association Evidence Scores

An adenoma that is a cystic. (Human Disease Ontology, DOID_2634)

Set type: disease
Association: gene-disease associations from automated text-mining of biomedical literature
Measurement: association by text-mining

Genes (124):
- KRT7 (keratin 7)
- KRT20 (keratin 20)
- ZNF419 (zinc finger protein 419)
- RSRP1 (arginine and serine rich protein 1)
- FASTK (Fas activated serine/threonine kinase)
- AP2A1 (adaptor related protein complex 2 subunit alpha 1)
- ZNF773 (zinc finger protein 773)
- MUC6 (mucin 6, oligomeric mucus/gel-forming (gene/pseudogene))
- CALB2 (calbindin 2)
- PAPOLG (poly(A) polymerase gamma)
- JCAD (junctional cadherin 5 associated)
- UNC45A (unc-45 myosin chaperone A)
- ASPG (asparaginase)
- KRAS (KRas proto-oncogene, GTPase)
- NRAS (NRAS proto-oncogene, GTPase)
- C8G (complement C8 gamma chain)
- HRAS (HRas proto-oncogene, GTPase)
- TP53 (tumor protein p53)
- PGR (progesterone receptor)
- PAX8 (paired box 8)
- MUC2 (mucin 2, oligomeric mucus/gel-forming)
- DEFB105B (defensin beta 105B)
- ZG16B (zymogen granule protein 16B)
- NOXA1 (NADPH oxidase activator 1)
- DIS3 (DIS3 exosome endoribonuclease and 3'-5' exoribonuclease)
- SYP (synaptophysin)
- INHA (inhibin subunit alpha)
- MUC5B (mucin 5B, oligomeric mucus/gel-forming)
- CHGA (chromogranin A)
- MUC1 (mucin 1, cell surface associated)
- CLEC4C (C-type lectin domain family 4 member C)
- MOCS2 (molybdenum cofactor synthesis 2)
- PCBP1 (poly(rC) binding protein 1)
- REG3A (regenerating family member 3 alpha)
- NKX2-1 (NK2 homeobox 1)
- WT1 (WT1 transcription factor)
- B4GALT1 (beta-1,4-galactosyltransferase 1)
- ESR1 (estrogen receptor 1)
- AHRR (aryl hydrocarbon receptor repressor)
- KLK3 (kallikrein related peptidase 3)
- HDAC7 (histone deacetylase 7)
- PRSS8 (serine protease 8)
- INHBA (inhibin subunit beta A)
- PCNA (proliferating cell nuclear antigen)
- TNFRSF10B (TNF receptor superfamily member 10b)
- YWHAB (tyrosine 3-monooxygenase/tryptophan 5-monooxygenase activation protein beta)
- PAX2 (paired box 2)
- KRT8 (keratin 8)
- CDX2 (caudal type homeobox 2)
- TSC2 (TSC complex subunit 2)
- ANKK1 (ankyrin repeat and kinase domain containing 1)
- FSHR (follicle stimulating hormone receptor)
- AMER1 (APC membrane recruitment protein 1)
- SPDEF (SAM pointed domain containing ETS transcription factor)
- CD1C (CD1c molecule)
- SPTBN2 (spectrin beta, non-erythrocytic 2)
- CSPG4 (chondroitin sulfate proteoglycan 4)
- CCL25 (C-C motif chemokine ligand 25)
- ENO3 (enolase 3)
- AFP (alpha fetoprotein)
- ZFY (zinc finger protein Y-linked)
- FSCN1 (fascin actin-bundling protein 1)
- PIK3CA (phosphatidylinositol-4,5-bisphosphate 3-kinase catalytic subunit alpha)
- VHL (von Hippel-Lindau tumor suppressor)
- SLC5A5 (solute carrier family 5 member 5)
- PRKCSH (PRKCSH beta subunit of glucosidase II)
- SPINK1 (serine peptidase inhibitor Kazal type 1)
- CDKN1C (cyclin dependent kinase inhibitor 1C)
- PDHX (pyruvate dehydrogenase complex component X)
- TNFSF8 (TNF superfamily member 8)
- CYS1 (cystin 1)
- CLDN11 (claudin 11)
- TNFRSF6B (TNF receptor superfamily member 6b)
- GPC3 (glypican 3)
- BRD4 (bromodomain containing 4)
- ASGR2 (asialoglycoprotein receptor 2)
- MIB1 (MIB E3 ubiquitin protein ligase 1)
- SMUG1 (single-strand-selective monofunctional uracil-DNA glycosylase 1)
- ACP3 (acid phosphatase 3)
- NANOG (Nanog homeobox)
- ASGR1 (asialoglycoprotein receptor 1)
- SERPINB2 (serpin family B member 2)
- KRT17 (keratin 17)
- SOX2 (SRY-box transcription factor 2)
- TFF2 (trefoil factor 2)
- RASSF1 (Ras association domain family member 1)
- CD34 (CD34 molecule)
- SALL4 (spalt like transcription factor 4)
- AK6 (adenylate kinase 6)
- PROX1 (prospero homeobox 1)
- RNASE1 (ribonuclease A family member 1, pancreatic)
- MCM2 (minichromosome maintenance complex component 2)
- MKI67 (marker of proliferation Ki-67)
- ARID1A (AT-rich interaction domain 1A)
- BMPR1A (bone morphogenetic protein receptor type 1A)
- SLC2A1 (solute carrier family 2 member 1)
- ENPP2 (ectonucleotide pyrophosphatase/phosphodiesterase 2)
- CYP21A2 (cytochrome P450 family 21 subfamily A member 2)
- ZMPSTE24 (zinc metallopeptidase STE24)
- EIF3A (eukaryotic translation initiation factor 3 subunit A)
- ACTN4 (actinin alpha 4)
- HDAC4 (histone deacetylase 4)
- DAP (death associated protein)
- KRT19 (keratin 19)
- PDCD4 (programmed cell death 4)
- GAST (gastrin)
- CLDN3 (claudin 3)
- LALBA (lactalbumin alpha)
- BIRC5 (baculoviral IAP repeat containing 5)
- FBXW7 (F-box and WD repeat domain containing 7)
- CPN1 (carboxypeptidase N subunit 1)
- SMAD4 (SMAD family member 4)
- FSCN3 (fascin actin-bundling protein 3)
- AR (androgen receptor)
- EP300 (EP300 lysine acetyltransferase)
- PPY (pancreatic polypeptide)
- IL1R1 (interleukin 1 receptor type 1)
- WFDC2 (WAP four-disulfide core domain 2)
- MYC (MYC proto-oncogene, bHLH transcription factor)
- PGM1 (phosphoglucomutase 1)
- PHB1 (prohibitin 1)
- GGT2P (gamma-glutamyltransferase 2, pseudogene)
- CD68 (CD68 molecule)
- FSCN2 (fascin actin-bundling protein 2, retinal)
